Disease: Congenital Adrenal Hyperplasia, Type 5
Species: Rattus norvegicus
Database: Rat Genome Database disease ontology annotations
Identifier: DOID:9006683
Synonyms: 17-alpha-hydroxylase deficiency; Adrenal hyperplasia, congenital due to 17-alpha-hydroxylase deficiency; Adrenal Hyperplasia V; DEFICIENCY OF STEROID 17-ALPHA-MONOOXYGENASE
Parent terms: is a congenital adrenal hyperplasia
Child terms with annotated genes: 17,20-Lyase Deficiency, Isolated (1)
Evidence codes: ISO sequence orthology

Genes annotated directly (1):
- Cyp17a1 (cytochrome P450, family 17, subfamily a, polypeptide 1): ISO from CTD; ISO from OMIM; ISO from ClinVar PMID:10455016
